Organism: Rattus norvegicus
Source: Gene Ontology annotations
Aspect: biological process
Evidence codes: IMP mutant phenotype; ISO sequence orthology; NAS non-traceable author statement

Genes annotated directly (7):
- Adcy10 (adenylate cyclase 10): involved in, IMP PMID:22998876
- Adra1b (adrenoceptor alpha 1B): acts upstream of or within, ISO
- Avpr1a (arginine vasopressin receptor 1A): involved in, NAS PMID:1560825
- Hmgb1 (high mobility group box 1): acts upstream of or within, ISO
- Phka1 (phosphorylase kinase regulatory subunit alpha 1): involved in, ISO
- Phkb (phosphorylase kinase regulatory subunit beta): involved in, ISO
- Phkg2 (phosphorylase kinase catalytic subunit gamma 2): involved in, IMP PMID:6615485

GO term: positive regulation of glycogen catabolic process
Any process that activates or increases the frequency, rate or extent of the chemical reactions and pathways resulting in the breakdown of glycogen.
Identifier: GO:0045819
Synonyms: positive regulation of glycogen breakdown; positive regulation of glycogen catabolism; positive regulation of glycogen degradation; positive regulation of glycogenolysis; up regulation of glycogen catabolic process; up-regulation of glycogen catabolic process
Parent terms: is a regulation of glycogen catabolic process; is a positive regulation of catabolic process; is a positive regulation of glycogen metabolic process
Regulates: positively regulates glycogen catabolic process
